Organism: Rattus norvegicus
Source: miEAA, miRWalk GO mature

microRNAs (7):
- rno-miR-125a-5p
- rno-miR-132-3p
- rno-miR-290
- rno-miR-292-5p
- rno-miR-29b-3p
- rno-miR-338-3p
- rno-miR-664-3p

microRNA set: GO0071345 cellular response to cytokine stimulus
